# Hamartoma Syndrome Multiple

Organism: Homo sapiens
Source: miEAA, MNDR precursor

microRNAs (12):
hsa-mir-1184-1, hsa-mir-124-2, hsa-mir-124-3, hsa-mir-151a, hsa-mir-1972-1, hsa-mir-203a, hsa-mir-371a, hsa-mir-451a, hsa-mir-486-1, hsa-mir-509-1, hsa-mir-663a, hsa-mir-664a
